ribosomal small subunit biogenesis (GO:0042274)
Caenorhabditis elegans, WormEnrichr library Coexpression Predicted GO Biological Process 2018

Set type: genes predicted for the term from their co-expression with genes already linked to it

Genes (200):
nduf-6, rps-15, fkb-6, mrpl-58, bop-1, mrps-11, rpl-3, C14B9.10, pars-1, rpl-34, upb-1, dis-3, ndab-1, rpl-6, T23D8.3, erfa-1, ndus-8, nduv-2, gtf-2H4, rps-3, rplp-1, pro-2, nubp-1, rpc-25, F37F2.2,
ddl-3, eelo-2, F29A7.6, rplp-0, rpl-17, umps-1, set-29, nol-16, tin-9.1, rpl-15, mars-1, rpl-9, cars-1, nog-1, dars-1, nol-53, rpl-36, nduf-7, Y45F10D.7, ife-1, rpl-35, rpsa-1, rpl-26, ciao-1, cpz-2,
F52C12.6, rsl-24D1, rpl-10a, T27E9.2, timm-23, pnc-1, rps-7, nsun-1, rpl-29, ddp-1, mrpl-39, rab-39, rpl-24, rps-27, mrpl-55, rpl-10L, mtss-1, arx-5, F52C12.2, rps-23, mppb-1, rps-20, daf-41, puf-12, nobh-1,
rps-10, F13D11.3, hsp-90, rps-4, eif-3.B, rpl-13A, Y116A8C.30, coq-5, rpl-11.2, nars-1, fars-3, tufm-1, rps-8, rpl-5, rps-19, vars-1, mrpl-41, mrps-9, ubq-2, iars-1, rrp-1, F56B3.11, mrpl-2, eif-3.F, nud-1,
dph-3, rack-1, Y53F4B.14, rpl-11.1, mai-2, parn-1, rpl-7, mrps-24, ears-1, mrps-12, cri-3, pyp-1, gldi-1, mrps-18B, mrpl-47, K10C3.5, C25G4.2, W09C5.1, cps-6, tag-151, rpl-31, Y61A9LA.10, mrps-7, rpl-8, phb-1,
byn-1, F09E5.3, rpl-38, abcf-3, rab-19, prde-1, mrps-6, mrpl-11, romo-1, Y53C12B.1, C43E11.9, nape-1, znf-593, tomm-20, tin-10, abce-1, rps-27A, tufm-2, cex-2, hmgs-1, hip-1, coq-3, rps-14, mrps-2, pas-7,
tin-13, mrps-15, dlc-2, F46B6.6, alkb-8, R12E2.13, rps-21, prdx-6, dhod-1, mtrf-1L, rpl-14, rps-9, iars-2, ndua-7, mrpl-16, rps-5, skr-3, atad-3, adss-1, gfm-1, rpl-23A.1, tars-1, Y39B6A.34, nsun-2, rpl-22,
daf-31, rpl-23A.2, cox-17, lpd-7, cox-15, mlc-2, tac-1, znf-622, cyc-2.1, lpd-6, rrsr-1, mac-1, rps-16, cyn-3, dkc-1, nuo-1, sars-1, mrpl-20, mrps-17, lias-1, drr-2, rbd-1, lars-1, C16A3.6, Y53G8AR.8
